Gene set: PMC6966445 F1
Species: Homo sapiens
Database: Enrichr library PFOCR Pathways 2023
Study: PMC6966445
Set type: genes read from a pathway figure of a published paper
Resource: https://pfocr.wikipathways.org/

Genes (15):
- CRKL (CRK like proto-oncogene, adaptor protein)
- IFNAR1 (interferon alpha and beta receptor subunit 1)
- IFNAR2 (interferon alpha and beta receptor subunit 2)
- IFNGR1 (interferon gamma receptor 1)
- IFNGR2 (interferon gamma receptor 2)
- IRF7 (interferon regulatory factor 7)
- IRF9 (interferon regulatory factor 9)
- JAK1 (Janus kinase 1)
- JAK2 (Janus kinase 2)
- NLK (nemo like kinase)
- RS1 (retinoschisin 1)
- STAT1 (signal transducer and activator of transcription 1)
- STAT2 (signal transducer and activator of transcription 2)
- STAT3 (signal transducer and activator of transcription 3)
- TYK2 (tyrosine kinase 2)
